Organism: Rattus norvegicus
Source: Rat Genome Database disease ontology annotations
Evidence codes: ISO sequence orthology; ISS sequence or structural similarity

Genes annotated directly (1):
- Gdf5 (growth differentiation factor 5): ISO from OMIM; ISO from ClinVar PMID:12121354; ISS from MouseDO

Disease: brachydactyly type A1C
A brachydactyly type A1 has material basis in homozygous or heterozygous mutation in the GDF5 gene on chromosome 20q11.
Identifier: DOID:0110977
Synonyms: BDA1C; brachydactyly type A1, C
Parent terms: is a brachydactyly type A1; is a genetic disease
